Gene set: promyelocytic
Species: Homo sapiens
Database: Harmonizome dataset GeneRIF Biological Term Annotations
Set type: biological term
Association: gene-biological term associations from literature-supported statements describing functions of genes
Measurement: association by literature curation

Genes (134):
ATRX, TGM2, CTNNB1, HCK, REN, TNIP2, NR5A2, ID2, ELF4, NCAM1, MIR34B, ID1, CORO1A, ITGB2, S100A10, CLIP1, PYCARD, ANXA2, PLCG1, NLRP3, SP110, ATR, NCOA2, HPRT1, ERG,
SUMO1, PHF8, TP73, PML, IFNG, UBA7, HLA-DRA, SP100, CD59, PIAS4, PRAME, RXRA, NUMA1, CSF1R, NOTCH1, NFE2L2, CD44, MIR34A, HK3, PRKAR1A, FLT3, DRAM1, AQP9, CUX1, RARB,
SP1, PHB2, CDKN2A, WT1, ATM, BCL2, CBL, ANPEP, SUMO2, TOP2B, FAS, HTT, RAC2, CD34, YAP1, PLAUR, LYZ, CEBPB, GSTT1, RARA, SYNE2, ZBTB16, MAPK1, SOD1, CTSG,
PTGS1, RAC1, EIF4G2, SUMO3, PRAM1, ICAM1, PTGS2, SIAH2, KAT6A, MIR34C, MYC, DAXX, CD14, FHL2, KMT2E, F13A1, SENP1, NFATC2, MAP2K1, BCOR, TP63, PTK2B, CEBPA, ABCB1, CRMP1,
NBN, BAG3, RARG, TP53, IGF1, ZBTB32, CASP10, EIF4EBP1, SOX6, F3, ATP6AP2, H1-5, GATA2, PSME3, PRKCD, SALL4, ARID3A, DMP1, MAPK7, TNFSF13B, STAT5B, TERT, NQO1, SPI1, CHEK2,
CREBBP, NR4A1, ZNF451, IER3, COIL, MBD3, DAPK1, FOXL2, SENP3
